Organism: Gallus gallus
Source: miRDB v6.0
Method: targets predicted by MirTarget, scored from 50 to 100; a score above 80 is most likely real

Predicted targets, score 80 to 90 (124):
- GALNT3 (polypeptide N-acetylgalactosaminyltransferase 3)
- LMNAL (lamin A/C like)
- CD200R1B (CD200 receptor 1B)
- PLA2G6 (phospholipase A2 group VI)
- RFX7 (regulatory factor X7)
- RGS12 (regulator of G-protein signaling 12)
- SYT11 (synaptotagmin 11)
- PDE3A (phosphodiesterase 3A)
- EDEM3 (ER degradation enhancing alpha-mannosidase like protein 3)
- STAG1 (stromal antigen 1)
- CLVS1 (clavesin 1)
- SH3RF2 (SH3 domain containing ring finger 2)
- CACNA1D (calcium voltage-gated channel subunit alpha1 D)
- IL31RA (interleukin 31 receptor A)
- TRPM1 (transient receptor potential cation channel subfamily M member 1)
- ECI2 (enoyl-CoA delta isomerase 2)
- TOMM70 (translocase of outer mitochondrial membrane 70)
- RGS4 (regulator of G-protein signaling 4)
- TERF2 (telomeric repeat binding factor 2)
- OPN5 (opsin 5)
- IRF2 (interferon regulatory factor 2)
- STOX2 (storkhead box 2)
- CDX1 (caudal type homeobox 1)
- SELENOI2 (selenoprotein I 2)
- SKP1 (S-phase kinase-associated protein 1)
- TRPS1 (transcriptional repressor GATA binding 1)
- PTH (parathyroid hormone)
- CUL4B (cullin 4B)
- SLC17A9 (solute carrier family 17 member 9)
- TGFBR2 (transforming growth factor beta receptor 2)
- SALL1 (spalt like transcription factor 1)
- RAP1A (RAP1A, member of RAS oncogene family)
- PPP6C (protein phosphatase 6 catalytic subunit)
- MOB3B (MOB kinase activator 3B)
- PLXDC2 (plexin domain containing 2)
- TMBIM4 (transmembrane BAX inhibitor motif containing protein 4)
- OSBP2 (oxysterol binding protein 2)
- SEMA5B (semaphorin 5B)
- CLSTN2 (calsyntenin 2)
- B3GNTL1 (UDP-GlcNAc:betaGal beta-1,3-N-acetylglucosaminyltransferase like 1)
- GSTZ1 (glutathione S-transferase zeta 1)
- RNF126 (ring finger protein 126)
- KCTD5 (potassium channel tetramerization domain containing 5)
- GDAP2 (ganglioside induced differentiation associated protein 2)
- ANKFY1 (ankyrin repeat and FYVE domain containing 1)
- PICALML (phosphatidylinositol binding clathrin assembly protein like)
- NKX6-3 (NK6 homeobox 3)
- CALCR (calcitonin receptor)
- CD74 (CD74 molecule)
- SLC31A1 (solute carrier family 31 member 1)
- ACSL3 (acyl-CoA synthetase long chain family member 3)
- SOX5 (SRY-box 5)
- TAF12 (TATA-box binding protein associated factor 12)
- SFMBT1 (Scm like with four mbt domains 1)
- PRODH (proline dehydrogenase 1)
- C5orf15 (C5orf15 homolog)
- KCNJ1 (potassium inwardly rectifying channel subfamily J member 1)
- DPH3P1 (diphthamide biosynthesis 3 pseudogene 1)
- CPEB1 (cytoplasmic polyadenylation element binding protein 1)
- LYN (LYN proto-oncogene, Src family tyrosine kinase)
- EPAS1 (endothelial PAS domain protein 1)
- CCDC80 (coiled-coil domain containing 80)
- HEPH (hephaestin)
- CRIM1 (cysteine rich transmembrane BMP regulator 1)
- XKR6 (XK related 6)
- NDUFAF7 (NADH:ubiquinone oxidoreductase complex assembly factor 7)
- ERCC6L2 (ERCC excision repair 6 like 2)
- GPER1 (G protein-coupled estrogen receptor 1)
- NRG3 (neuregulin 3)
- HAAO (3-hydroxyanthranilate 3,4-dioxygenase)
- FUBP1 (far upstream element binding protein 1)
- MMD2 (monocyte to macrophage differentiation associated 2)
- MARCHF4 (membrane associated ring-CH-type finger 4)
- PPP2CA (protein phosphatase 2 catalytic subunit alpha)
- TENT5A (terminal nucleotidyltransferase 5A)
- SIM2 (SIM bHLH transcription factor 2)
- EMC8 (ER membrane protein complex subunit 8)
- NAGPA (N-acetylglucosamine-1-phosphodiester alpha-N-acetylglucosaminidase)
- CCR2 (C-C motif chemokine receptor 2)
- BEND5 (BEN domain containing 5)
- DPH5 (diphthamide biosynthesis 5)
- LMAN1L (lectin, mannose binding 1 like)
- SYNGR3 (synaptogyrin 3)
- KCNK9 (potassium two pore domain channel subfamily K member 9)
- TUBB2A (tubulin, beta 2A class IIa)
- N4BP2 (NEDD4 binding protein 2)
- MAPK4 (mitogen-activated protein kinase 4)
- UBTD2 (ubiquitin domain containing 2)
- MAPK10 (mitogen-activated protein kinase 10)
- LOC100857573 (dual specificity protein phosphatase 13 isoform MDSP-like)
- COMMD9 (COMM domain containing 9)
- LOC771494 (uncharacterized LOC771494)
- PCYT1B (phosphate cytidylyltransferase 1, choline, beta)
- SLAIN2 (SLAIN motif family member 2)
- LOC422643 (uncharacterized LOC422643)
- PHKA2 (phosphorylase kinase regulatory subunit alpha 2)
- BCR (BCR activator of RhoGEF and GTPase)
- GSPT2 (G1 to S phase transition 2)
- PAPD7 (poly(A) RNA polymerase D7, non-canonical)
- GNAZ (G protein subunit alpha z)
- INTS4 (integrator complex subunit 4)
- PDCD1LG2 (programmed cell death 1 ligand 2)
- NAA25 (N(alpha)-acetyltransferase 25, NatB auxiliary subunit)
- GUCY1A2 (guanylate cyclase 1 soluble subunit alpha 2)
- EIF4H (eukaryotic translation initiation factor 4H)
- PPP1R36 (protein phosphatase 1 regulatory subunit 36)
- EDNRB2 (endothelin receptor B subtype 2)
- AGPAT4 (1-acylglycerol-3-phosphate O-acyltransferase 4)
- SH3BP4 (SH3 domain binding protein 4)
- RAB32 (RAB32, member RAS oncogene family)
- GINS3 (GINS complex subunit 3)
- CATSPER4 (cation channel sperm associated 4)
- EXPH5 (exophilin 5)
- PCSK5 (proprotein convertase subtilisin/kexin type 5)
- FEZF2 (FEZ family zinc finger 2)
- PAPLN (papilin, proteoglycan like sulfated glycoprotein)
- SUSD6 (sushi domain containing 6)
- NMNAT2 (nicotinamide nucleotide adenylyltransferase 2)
- RNF165 (ring finger protein 165)
- CTDSPL (CTD small phosphatase like)
- FBXO41 (F-box protein 41)
- C1R (complement C1r)
- KBTBD2 (kelch repeat and BTB domain containing 2)
- TSTD2 (thiosulfate sulfurtransferase like domain containing 2)

Predicted targets, score 90 to 100 (53):
- ABHD2 (abhydrolase domain containing 2)
- AHCYL2 (adenosylhomocysteinase like 2)
- AKIRIN2 (akirin 2)
- C14orf180 (chromosome 14 open reading frame 180)
- C9ORF152 (chromosome 2 open reading frame, human C9orf152)
- CDH18 (cadherin 18)
- CHD7 (chromodomain helicase DNA binding protein 7)
- COPS2 (COP9 signalosome subunit 2)
- CYB5R2 (cytochrome b5 reductase 2)
- EBAG9 (estrogen receptor binding site associated, antigen, 9)
- ESRP1 (epithelial splicing regulatory protein 1)
- GABBR2 (gamma-aminobutyric acid type B receptor subunit 2)
- GDNF (glial cell derived neurotrophic factor)
- HIP1R (huntingtin interacting protein 1 related)
- HPS4 (HPS4, biogenesis of lysosomal organelles complex 3 subunit 2)
- HTATSF1 (HIV-1 Tat specific factor 1)
- IGDCC3 (immunoglobulin superfamily DCC subclass member 3)
- IRF8 (interferon regulatory factor 8)
- KEL (Kell metallo-endopeptidase)
- KLHL10 (kelch like family member 10)
- KLHL34 (kelch like family member 34)
- LOC107049447 (uncharacterized LOC107049447)
- LONP2 (lon peptidase 2, peroxisomal)
- LRRTM2 (leucine rich repeat transmembrane neuronal 2)
- LZTS3 (leucine zipper tumor suppressor family member 3)
- M6PR (mannose-6-phosphate receptor, cation dependent)
- METTL11B (methyltransferase like 11B)
- MPHOSPH6 (M-phase phosphoprotein 6)
- MTMR10 (myotubularin related protein 10)
- NSUN3 (NOP2/Sun RNA methyltransferase family member 3)
- PCSK2 (proprotein convertase subtilisin/kexin type 2)
- PRKAG1 (protein kinase AMP-activated non-catalytic subunit gamma 1)
- PRKAR2A (protein kinase cAMP-dependent type II regulatory subunit alpha)
- RAD51B (RAD51 paralog B)
- RAI14 (retinoic acid induced 14)
- RNF223 (ring finger protein 223)
- SAMD10 (sterile alpha motif domain containing 10)
- SAYSD1 (SAYSVFN motif domain containing 1)
- SCN8A (sodium voltage-gated channel alpha subunit 8)
- SEH1L (SEH1 like nucleoporin)
- SEMA3A (semaphorin 3A)
- SIAH3 (siah E3 ubiquitin protein ligase family member 3)
- SLC38A2 (solute carrier family 38 member 2)
- SLC7A10 (solute carrier family 7 member 10)
- SPTBN1 (spectrin beta, non-erythrocytic 1)
- STARD9 (StAR related lipid transfer domain containing 9)
- STKLD1 (serine/threonine kinase like domain containing 1)
- STXBP5 (syntaxin binding protein 5)
- TBC1D16 (TBC1 domain family member 16)
- USP47 (ubiquitin specific peptidase 47)
- VCL (vinculin)
- ZDHHC2 (zinc finger DHHC-type containing 2)
- ZDHHC8 (zinc finger DHHC-type containing 8)

Transcript models since retired from RefSeq, score 80 or more (125):
- XM_003642397
- XM_004936424
- XM_004941065
- XM_004945280
- XM_004945281
- XM_004945282
- XM_004945283
- XM_004945639
- XM_004947117
- XM_004947466
- XM_004949588
- XM_004949695
- XM_015272814
- XM_015275255
- XM_015275285
- XM_015275439
- XM_015275461
- XM_015275676
- XM_015275684
- XM_015275686
- XM_015275687
- XM_015276013
- XM_015276157
- XM_015276158
- XM_015276394
- XM_015276553
- XM_015276555
- XM_015276556
- XM_015277293
- XM_015277531
- XM_015277532
- XM_015277735
- XM_015278144
- XM_015278148
- XM_015278149
- XM_015278981
- XM_015278982
- XM_015278983
- XM_015278985
- XM_015279423
- XM_015280718
- XM_015280783
- XM_015281248
- XM_015281249
- XM_015281327
- XM_015281331
- XM_015282279
- XM_015282284
- XM_015282285
- XM_015282980
- XM_015283013
- XM_015283042
- XM_015283792
- XM_015283950
- XM_015283951
- XM_015284690
- XM_015286433
- XM_015287366
- XM_015287594
- XM_015289212
- XM_015289832
- XM_015290534
- XM_015291567
- XM_015291850
- XM_015292274
- XM_015292714
- XM_015292761
- XM_015292975
- XM_015292976
- XM_015292977
- XM_015292978
- XM_015292979
- XM_015292980
- XM_015292981
- XM_015292982
- XM_015292983
- XM_015292984
- XM_015292985
- XM_015292986
- XM_015292988
- XM_015292989
- XM_015292990
- XM_015292991
- XM_015292992
- XM_015292993
- XM_015292994
- XM_015292997
- XM_015292999
- XM_015293000
- XM_015293002
- XM_015293005
- XM_015293332
- XM_015293618
- XM_015294018
- XM_015294116
- XM_015294159
- XM_015294906
- XM_015294907
- XM_015294910
- XM_015294913
- XM_015295640
- XM_015295641
- XM_015295642
- XM_015295643
- XM_015295645
- XM_015295646
- XM_015295647
- XM_015296383
- XM_015296863
- XM_015296864
- XM_015296865
- XM_015296866
- XM_015297152
- XM_015297153
- XM_015297154
- XM_015297494
- XM_015299023
- XM_015300258
- XM_015300259
- XM_415322
- XM_416217
- XM_417589
- XM_418864
- XM_420471
- XM_425711

microRNA: gga-miR-6684-5p
